# abnormal kindling response

Organism: Mus musculus (genes given as human orthologs)
Source: Harmonizome dataset MPO Gene-Phenotype Associations
Set type: phenotype
Association: gene-phenotype associations from phenotyping studies of knockout mice
Measurement: association by various assays depending on phenotype

any anomaly in the long-lasting epileptogenic changes normally induced by daily sub threshold electrical brain stimulation, often used as an induced model for epilepsy (Mammalian Phenotype Ontology, MP_0001499)

Genes (9):
AP3M2, APOE, CREM, DNM1, GFRA2, GRIN2A, SCN9A, SLC1A3, SZT2

Link: http://www.informatics.jax.org/searches/Phat.cgi?id=MP:0001499
